GO term: phagosome-lysosome fusion
Species: Mus musculus
Database: Gene Ontology annotations
Description: The creation of a phagolysosome from a phagosome and a lysosome.
Identifier: GO:0090385
Parent terms: is a vesicle fusion; part of phagolysosome assembly
Child terms with annotated genes: phagosome-lysosome fusion involved in apoptotic cell clearance (1)
Aspect: biological process
Evidence codes: IBA biological aspect of ancestor; IDA direct assay; IEA electronic annotation; IMP mutant phenotype; ISO sequence orthology; ISS sequence or structural similarity

Genes annotated directly (11):
- Arl8b (ADP-ribosylation factor-like 8B): involved in, ISS; IEA; ISO
- Cln3 (CLN3 lysosomal/endosomal transmembrane protein, battenin): involved in, IMP PMID:26450516
- Pikfyve (phosphoinositide kinase, FYVE type zinc finger containing): involved in, IDA PMID:28779020; IBA; IEA; ISO
- Pla2g5 (phospholipase A2, group V): involved in, IMP PMID:19342668
- Rab20 (RAB20, member RAS oncogene family): involved in, ISS; IEA; ISO
- Rab34 (RAB34, member RAS oncogene family): involved in, IMP PMID:23197834; ISS; IBA; ISO
- Rab39a (RAB39A, member RAS oncogene family): involved in, ISS; IBA; IEA; ISO
- Rab7 (RAB7, member RAS oncogene family): involved in, ISS; IBA; ISO
- Rab7b (RAB7B, member RAS oncogene family): involved in, IBA
- Syt7 (synaptotagmin VII): involved in, IMP PMID:16982801
- Tmem175 (transmembrane protein 175): involved in, IMP PMID:26317472

Further genes annotated to more specific terms (1):
- Spg11 (SPG11, spatacsin vesicle trafficking associated)
